Organism: Homo sapiens
Source: Harmonizome dataset DrugBank Drug Targets
Set type: drug
Association: protein-drug associations by manual literature curation
Measurement: association by literature curation

Genes (8):
- PDE2A (phosphodiesterase 2A)
- PDE3B (phosphodiesterase 3B)
- PDE4D (phosphodiesterase 4D)
- PDE5A (phosphodiesterase 5A)
- PDE6G (phosphodiesterase 6G)
- PDE7A (phosphodiesterase 7A)
- PDE8A (phosphodiesterase 8A)
- PDE9A (phosphodiesterase 9A)

Gene set: 3-ISOBUTYL-1-METHYLXANTHINE
An oxopurine that is xanthine which is substituted at positions 1 and 3 by methyl and isobutyl groups, respectively. (Chemical Entities of Biological Interest Ontology, CHEBI_48518)
Link: http://www.drugbank.ca/drugs/DB07954
